microRNA set: Renin secretion
Species: Homo sapiens
Database: miEAA, KEGG mature

microRNAs (961):
hsa-let-7a-2-3p, hsa-let-7a-3p, hsa-let-7a-5p, hsa-let-7b-3p, hsa-let-7b-5p, hsa-let-7c-3p, hsa-let-7c-5p, hsa-let-7d-5p, hsa-let-7e-5p, hsa-let-7f-1-3p, hsa-let-7f-2-3p, hsa-let-7f-5p, hsa-let-7g-3p, hsa-let-7g-5p, hsa-let-7i-5p, hsa-miR-1-3p, hsa-miR-101-3p, hsa-miR-103a-2-5p, hsa-miR-103a-3p, hsa-miR-106a-3p, hsa-miR-106a-5p, hsa-miR-106b-5p, hsa-miR-107, hsa-miR-10b-5p, hsa-miR-1178-3p,
hsa-miR-1183, hsa-miR-1185-1-3p, hsa-miR-1185-2-3p, hsa-miR-1193, hsa-miR-1207-5p, hsa-miR-1208, hsa-miR-122-5p, hsa-miR-1224-3p, hsa-miR-1224-5p, hsa-miR-1226-3p, hsa-miR-1226-5p, hsa-miR-1227-3p, hsa-miR-1228-3p, hsa-miR-1228-5p, hsa-miR-1229-5p, hsa-miR-122b-3p, hsa-miR-1237-3p, hsa-miR-1237-5p, hsa-miR-124-3p, hsa-miR-1245b-5p, hsa-miR-1246, hsa-miR-1247-3p, hsa-miR-1248, hsa-miR-1249-5p, hsa-miR-1250-3p,
hsa-miR-1252-3p, hsa-miR-1253, hsa-miR-125a-3p, hsa-miR-125a-5p, hsa-miR-1261, hsa-miR-1264, hsa-miR-1265, hsa-miR-1266-5p, hsa-miR-1267, hsa-miR-1271-3p, hsa-miR-1271-5p, hsa-miR-1273h-5p, hsa-miR-1275, hsa-miR-1276, hsa-miR-1277-5p, hsa-miR-1279, hsa-miR-128-3p, hsa-miR-1281, hsa-miR-1284, hsa-miR-1288-5p, hsa-miR-129-5p, hsa-miR-1290, hsa-miR-1292-3p, hsa-miR-1294, hsa-miR-1298-5p,
hsa-miR-1299, hsa-miR-1304-5p, hsa-miR-1305, hsa-miR-130a-3p, hsa-miR-130a-5p, hsa-miR-130b-3p, hsa-miR-130b-5p, hsa-miR-1323, hsa-miR-1324, hsa-miR-133a-3p, hsa-miR-133b, hsa-miR-1343-3p, hsa-miR-1343-5p, hsa-miR-136-5p, hsa-miR-138-5p, hsa-miR-141-5p, hsa-miR-142-3p, hsa-miR-142-5p, hsa-miR-143-3p, hsa-miR-145-3p, hsa-miR-145-5p, hsa-miR-1468-3p, hsa-miR-148b-3p, hsa-miR-149-3p, hsa-miR-149-5p,
hsa-miR-150-5p, hsa-miR-155-5p, hsa-miR-15a-5p, hsa-miR-15b-5p, hsa-miR-16-5p, hsa-miR-17-5p, hsa-miR-181a-2-3p, hsa-miR-181a-5p, hsa-miR-181b-5p, hsa-miR-182-5p, hsa-miR-1827, hsa-miR-183-5p, hsa-miR-185-3p, hsa-miR-185-5p, hsa-miR-186-3p, hsa-miR-186-5p, hsa-miR-187-3p, hsa-miR-188-3p, hsa-miR-188-5p, hsa-miR-18a-3p, hsa-miR-18a-5p, hsa-miR-18b-5p, hsa-miR-1908-5p, hsa-miR-1909-3p, hsa-miR-190a-3p,
hsa-miR-190a-5p, hsa-miR-190b-5p, hsa-miR-1910-3p, hsa-miR-1911-5p, hsa-miR-1913, hsa-miR-1914-3p, hsa-miR-1915-5p, hsa-miR-192-3p, hsa-miR-195-5p, hsa-miR-196a-5p, hsa-miR-196b-5p, hsa-miR-197-3p, hsa-miR-197-5p, hsa-miR-1972, hsa-miR-1976, hsa-miR-199a-3p, hsa-miR-199a-5p, hsa-miR-199b-3p, hsa-miR-19a-3p, hsa-miR-19a-5p, hsa-miR-19b-1-5p, hsa-miR-19b-2-5p, hsa-miR-19b-3p, hsa-miR-200b-3p, hsa-miR-200c-3p,
hsa-miR-202-3p, hsa-miR-203a-3p, hsa-miR-204-5p, hsa-miR-205-5p, hsa-miR-2053, hsa-miR-206, hsa-miR-208a-3p, hsa-miR-208b-3p, hsa-miR-20a-5p, hsa-miR-20b-5p, hsa-miR-21-3p, hsa-miR-21-5p, hsa-miR-211-3p, hsa-miR-211-5p, hsa-miR-2110, hsa-miR-2113, hsa-miR-2114-5p, hsa-miR-2115-3p, hsa-miR-2116-5p, hsa-miR-2117, hsa-miR-212-3p, hsa-miR-212-5p, hsa-miR-214-5p, hsa-miR-216a-3p, hsa-miR-218-5p,
hsa-miR-219b-5p, hsa-miR-22-3p, hsa-miR-22-5p, hsa-miR-221-5p, hsa-miR-222-3p, hsa-miR-223-5p, hsa-miR-224-5p, hsa-miR-2277-3p, hsa-miR-23a-3p, hsa-miR-23b-3p, hsa-miR-23c, hsa-miR-24-3p, hsa-miR-2467-3p, hsa-miR-25-3p, hsa-miR-26b-5p, hsa-miR-27b-3p, hsa-miR-27b-5p, hsa-miR-297, hsa-miR-29a-3p, hsa-miR-29a-5p, hsa-miR-29b-3p, hsa-miR-29c-3p, hsa-miR-300, hsa-miR-301a-3p, hsa-miR-301b-3p,
hsa-miR-302a-3p, hsa-miR-302b-3p, hsa-miR-302c-3p, hsa-miR-302c-5p, hsa-miR-302d-3p, hsa-miR-302e, hsa-miR-3064-5p, hsa-miR-3065-3p, hsa-miR-30a-5p, hsa-miR-30b-3p, hsa-miR-30b-5p, hsa-miR-30c-1-3p, hsa-miR-30c-2-3p, hsa-miR-30c-5p, hsa-miR-30d-5p, hsa-miR-30e-5p, hsa-miR-3116, hsa-miR-3119, hsa-miR-3120-3p, hsa-miR-3120-5p, hsa-miR-3122, hsa-miR-3123, hsa-miR-3124-3p, hsa-miR-3126-5p, hsa-miR-3127-3p,
hsa-miR-3128, hsa-miR-3129-5p, hsa-miR-3130-3p, hsa-miR-3132, hsa-miR-3133, hsa-miR-3136-5p, hsa-miR-3142, hsa-miR-3145-5p, hsa-miR-3147, hsa-miR-3148, hsa-miR-3149, hsa-miR-3150a-3p, hsa-miR-3150b-3p, hsa-miR-3163, hsa-miR-3167, hsa-miR-3171, hsa-miR-3175, hsa-miR-3180, hsa-miR-3180-3p, hsa-miR-3182, hsa-miR-3183, hsa-miR-3184-5p, hsa-miR-3185, hsa-miR-3189-5p, hsa-miR-3190-5p,
hsa-miR-3191-5p, hsa-miR-3196, hsa-miR-32-5p, hsa-miR-320a-3p, hsa-miR-320b, hsa-miR-320c, hsa-miR-320d, hsa-miR-324-3p, hsa-miR-324-5p, hsa-miR-326, hsa-miR-329-3p, hsa-miR-330-3p, hsa-miR-330-5p, hsa-miR-331-3p, hsa-miR-331-5p, hsa-miR-335-3p, hsa-miR-335-5p, hsa-miR-33a-3p, hsa-miR-33a-5p, hsa-miR-33b-5p, hsa-miR-340-3p, hsa-miR-340-5p, hsa-miR-342-5p, hsa-miR-34a-5p, hsa-miR-34b-3p,
hsa-miR-34b-5p, hsa-miR-34c-5p, hsa-miR-3529-5p, hsa-miR-3606-3p, hsa-miR-361-5p, hsa-miR-3613-3p, hsa-miR-3614-3p, hsa-miR-3614-5p, hsa-miR-3616-3p, hsa-miR-3617-5p, hsa-miR-3619-3p, hsa-miR-362-3p, hsa-miR-3622a-3p, hsa-miR-3622b-3p, hsa-miR-3622b-5p, hsa-miR-363-3p, hsa-miR-3646, hsa-miR-3658, hsa-miR-3659, hsa-miR-365a-3p, hsa-miR-365b-3p, hsa-miR-3660, hsa-miR-3663-5p, hsa-miR-3664-3p, hsa-miR-3665,
hsa-miR-3666, hsa-miR-3667-3p, hsa-miR-367-3p, hsa-miR-367-5p, hsa-miR-3671, hsa-miR-3672, hsa-miR-3680-3p, hsa-miR-3681-3p, hsa-miR-3686, hsa-miR-3689a-3p, hsa-miR-3689b-3p, hsa-miR-3689c, hsa-miR-3689d, hsa-miR-369-3p, hsa-miR-3691-3p, hsa-miR-3692-3p, hsa-miR-3714, hsa-miR-371a-3p, hsa-miR-372-3p, hsa-miR-373-3p, hsa-miR-374c-5p, hsa-miR-376a-3p, hsa-miR-376a-5p, hsa-miR-376b-3p, hsa-miR-377-3p,
hsa-miR-377-5p, hsa-miR-379-5p, hsa-miR-381-3p, hsa-miR-382-3p, hsa-miR-382-5p, hsa-miR-383-3p, hsa-miR-3909, hsa-miR-3910, hsa-miR-3911, hsa-miR-3913-5p, hsa-miR-3915, hsa-miR-3917, hsa-miR-3919, hsa-miR-3920, hsa-miR-3922-5p, hsa-miR-3924, hsa-miR-3925-5p, hsa-miR-3927-3p, hsa-miR-3928-3p, hsa-miR-3929, hsa-miR-3937, hsa-miR-3938, hsa-miR-3941, hsa-miR-3960, hsa-miR-3978,
hsa-miR-409-3p, hsa-miR-409-5p, hsa-miR-410-3p, hsa-miR-411-5p, hsa-miR-412-3p, hsa-miR-423-5p, hsa-miR-424-5p, hsa-miR-425-3p, hsa-miR-4252, hsa-miR-4253, hsa-miR-4260, hsa-miR-4263, hsa-miR-4270, hsa-miR-4273, hsa-miR-4274, hsa-miR-4279, hsa-miR-4280, hsa-miR-4282, hsa-miR-4283, hsa-miR-4287, hsa-miR-4291, hsa-miR-4295, hsa-miR-4300, hsa-miR-4304, hsa-miR-4306,
hsa-miR-431-5p, hsa-miR-4310, hsa-miR-4311, hsa-miR-432-3p, hsa-miR-432-5p, hsa-miR-4325, hsa-miR-4327, hsa-miR-4328, hsa-miR-433-3p, hsa-miR-4330, hsa-miR-4425, hsa-miR-4428, hsa-miR-4433a-3p, hsa-miR-4436b-5p, hsa-miR-4438, hsa-miR-4439, hsa-miR-4441, hsa-miR-4446-5p, hsa-miR-4453, hsa-miR-4458, hsa-miR-4469, hsa-miR-4478, hsa-miR-448, hsa-miR-4480, hsa-miR-4487,
hsa-miR-4488, hsa-miR-4489, hsa-miR-4492, hsa-miR-4498, hsa-miR-449a, hsa-miR-4500, hsa-miR-4505, hsa-miR-4509, hsa-miR-450a-1-3p, hsa-miR-450a-2-3p, hsa-miR-450b-5p, hsa-miR-4511, hsa-miR-4514, hsa-miR-4518, hsa-miR-4519, hsa-miR-452-3p, hsa-miR-4525, hsa-miR-4526, hsa-miR-4530, hsa-miR-4537, hsa-miR-4538, hsa-miR-4539, hsa-miR-454-3p, hsa-miR-4540, hsa-miR-455-3p,
hsa-miR-4633-3p, hsa-miR-4635, hsa-miR-4639-5p, hsa-miR-4642, hsa-miR-4643, hsa-miR-4644, hsa-miR-4649-3p, hsa-miR-4649-5p, hsa-miR-4650-5p, hsa-miR-4651, hsa-miR-4652-3p, hsa-miR-4659a-3p, hsa-miR-4659b-3p, hsa-miR-466, hsa-miR-4662a-3p, hsa-miR-4664-5p, hsa-miR-4665-5p, hsa-miR-4666a-3p, hsa-miR-4666b, hsa-miR-4668-3p, hsa-miR-4668-5p, hsa-miR-4671-3p, hsa-miR-4672, hsa-miR-4677-5p, hsa-miR-4678,
hsa-miR-4683, hsa-miR-4684-3p, hsa-miR-4685-3p, hsa-miR-4688, hsa-miR-4689, hsa-miR-4692, hsa-miR-4693-3p, hsa-miR-4695-3p, hsa-miR-4695-5p, hsa-miR-4696, hsa-miR-4697-5p, hsa-miR-4698, hsa-miR-4699-3p, hsa-miR-4701-5p, hsa-miR-4704-5p, hsa-miR-4706, hsa-miR-4707-5p, hsa-miR-4708-5p, hsa-miR-4709-3p, hsa-miR-4710, hsa-miR-4711-5p, hsa-miR-4714-3p, hsa-miR-4716-3p, hsa-miR-4717-5p, hsa-miR-4719,
hsa-miR-4720-5p, hsa-miR-4722-3p, hsa-miR-4722-5p, hsa-miR-4723-3p, hsa-miR-4723-5p, hsa-miR-4724-5p, hsa-miR-4727-5p, hsa-miR-4728-5p, hsa-miR-4729, hsa-miR-4731-3p, hsa-miR-4731-5p, hsa-miR-4733-3p, hsa-miR-4735-3p, hsa-miR-4735-5p, hsa-miR-4736, hsa-miR-4742-3p, hsa-miR-4743-3p, hsa-miR-4744, hsa-miR-4747-5p, hsa-miR-4749-5p, hsa-miR-4753-3p, hsa-miR-4753-5p, hsa-miR-4755-5p, hsa-miR-4756-3p, hsa-miR-4758-3p,
hsa-miR-4760-3p, hsa-miR-4760-5p, hsa-miR-4762-5p, hsa-miR-4763-3p, hsa-miR-4768-3p, hsa-miR-4768-5p, hsa-miR-4769-3p, hsa-miR-4770, hsa-miR-4773, hsa-miR-4775, hsa-miR-4776-3p, hsa-miR-4777-5p, hsa-miR-4778-3p, hsa-miR-4778-5p, hsa-miR-4780, hsa-miR-4782-5p, hsa-miR-4783-5p, hsa-miR-4784, hsa-miR-4789-3p, hsa-miR-4789-5p, hsa-miR-4793-5p, hsa-miR-4794, hsa-miR-4799-3p, hsa-miR-4799-5p, hsa-miR-4801,
hsa-miR-4802-3p, hsa-miR-4803, hsa-miR-483-3p, hsa-miR-485-5p, hsa-miR-486-3p, hsa-miR-490-5p, hsa-miR-493-3p, hsa-miR-493-5p, hsa-miR-494-3p, hsa-miR-495-5p, hsa-miR-5001-3p, hsa-miR-5001-5p, hsa-miR-5006-3p, hsa-miR-500a-5p, hsa-miR-501-3p, hsa-miR-501-5p, hsa-miR-5010-3p, hsa-miR-5010-5p, hsa-miR-5011-3p, hsa-miR-5011-5p, hsa-miR-502-3p, hsa-miR-502-5p, hsa-miR-506-3p, hsa-miR-507, hsa-miR-5088-3p,
hsa-miR-5089-3p, hsa-miR-5089-5p, hsa-miR-5093, hsa-miR-510-5p, hsa-miR-511-3p, hsa-miR-512-3p, hsa-miR-513a-3p, hsa-miR-513c-3p, hsa-miR-515-5p, hsa-miR-516b-5p, hsa-miR-5186, hsa-miR-5187-5p, hsa-miR-5189-3p, hsa-miR-518c-5p, hsa-miR-518d-5p, hsa-miR-518e-5p, hsa-miR-518f-5p, hsa-miR-5192, hsa-miR-5193, hsa-miR-5194, hsa-miR-5196-3p, hsa-miR-5196-5p, hsa-miR-5197-3p, hsa-miR-519a-5p, hsa-miR-519b-5p,
hsa-miR-519c-5p, hsa-miR-519d-3p, hsa-miR-519d-5p, hsa-miR-519e-5p, hsa-miR-520a-3p, hsa-miR-520b-3p, hsa-miR-520c-3p, hsa-miR-520c-5p, hsa-miR-520d-3p, hsa-miR-520d-5p, hsa-miR-520e-3p, hsa-miR-520f-3p, hsa-miR-520g-3p, hsa-miR-520g-5p, hsa-miR-520h, hsa-miR-522-5p, hsa-miR-523-5p, hsa-miR-524-5p, hsa-miR-526a-5p, hsa-miR-526b-3p, hsa-miR-526b-5p, hsa-miR-532-3p, hsa-miR-539-5p, hsa-miR-541-3p, hsa-miR-541-5p,
hsa-miR-548a-3p, hsa-miR-548a-5p, hsa-miR-548ab, hsa-miR-548ac, hsa-miR-548ad-5p, hsa-miR-548ae-5p, hsa-miR-548ag, hsa-miR-548ai, hsa-miR-548aj-5p, hsa-miR-548ak, hsa-miR-548am-5p, hsa-miR-548an, hsa-miR-548ao-5p, hsa-miR-548ap-5p, hsa-miR-548aq-5p, hsa-miR-548ar-3p, hsa-miR-548ar-5p, hsa-miR-548as-3p, hsa-miR-548as-5p, hsa-miR-548au-5p, hsa-miR-548av-5p, hsa-miR-548aw, hsa-miR-548ax, hsa-miR-548ay-5p, hsa-miR-548az-3p,
hsa-miR-548b-3p, hsa-miR-548b-5p, hsa-miR-548ba, hsa-miR-548bb-3p, hsa-miR-548bb-5p, hsa-miR-548c-3p, hsa-miR-548c-5p, hsa-miR-548d-3p, hsa-miR-548d-5p, hsa-miR-548e-3p, hsa-miR-548e-5p, hsa-miR-548f-3p, hsa-miR-548f-5p, hsa-miR-548g-5p, hsa-miR-548h-3p, hsa-miR-548h-5p, hsa-miR-548i, hsa-miR-548j-5p, hsa-miR-548k, hsa-miR-548l, hsa-miR-548o-3p, hsa-miR-548o-5p, hsa-miR-548p, hsa-miR-548u, hsa-miR-548w,
hsa-miR-548x-5p, hsa-miR-548y, hsa-miR-548z, hsa-miR-550a-3-5p, hsa-miR-550a-5p, hsa-miR-550b-2-5p, hsa-miR-557, hsa-miR-5571-5p, hsa-miR-5579-3p, hsa-miR-5580-3p, hsa-miR-5582-3p, hsa-miR-5585-5p, hsa-miR-5587-3p, hsa-miR-5587-5p, hsa-miR-5588-5p, hsa-miR-5589-3p, hsa-miR-5589-5p, hsa-miR-559, hsa-miR-5590-3p, hsa-miR-5590-5p, hsa-miR-5591-5p, hsa-miR-562, hsa-miR-564, hsa-miR-567, hsa-miR-5681b,
hsa-miR-5682, hsa-miR-5683, hsa-miR-5692a, hsa-miR-5695, hsa-miR-5696, hsa-miR-5698, hsa-miR-5699-5p, hsa-miR-570-3p, hsa-miR-570-5p, hsa-miR-5700, hsa-miR-5701, hsa-miR-5706, hsa-miR-574-5p, hsa-miR-576-5p, hsa-miR-578, hsa-miR-5787, hsa-miR-579-3p, hsa-miR-582-5p, hsa-miR-583, hsa-miR-585-5p, hsa-miR-586, hsa-miR-588, hsa-miR-589-3p, hsa-miR-590-3p, hsa-miR-593-3p,
hsa-miR-593-5p, hsa-miR-595, hsa-miR-598-3p, hsa-miR-603, hsa-miR-605-5p, hsa-miR-607, hsa-miR-6072, hsa-miR-6073, hsa-miR-6074, hsa-miR-6076, hsa-miR-6077, hsa-miR-6079, hsa-miR-608, hsa-miR-6083, hsa-miR-6086, hsa-miR-6088, hsa-miR-6090, hsa-miR-6124, hsa-miR-6128, hsa-miR-613, hsa-miR-6131, hsa-miR-6134, hsa-miR-615-3p, hsa-miR-619-3p, hsa-miR-619-5p,
hsa-miR-623, hsa-miR-625-3p, hsa-miR-625-5p, hsa-miR-627-3p, hsa-miR-629-3p, hsa-miR-634, hsa-miR-636, hsa-miR-641, hsa-miR-648, hsa-miR-6499-3p, hsa-miR-6500-3p, hsa-miR-6500-5p, hsa-miR-6504-3p, hsa-miR-6504-5p, hsa-miR-6505-3p, hsa-miR-6505-5p, hsa-miR-6506-5p, hsa-miR-6509-3p, hsa-miR-6509-5p, hsa-miR-651-3p, hsa-miR-6511a-5p, hsa-miR-6512-5p, hsa-miR-6513-5p, hsa-miR-6514-3p, hsa-miR-6515-5p,
hsa-miR-6516-5p, hsa-miR-653-5p, hsa-miR-654-3p, hsa-miR-654-5p, hsa-miR-655-3p, hsa-miR-655-5p, hsa-miR-656-3p, hsa-miR-660-3p, hsa-miR-661, hsa-miR-663a, hsa-miR-664a-3p, hsa-miR-664a-5p, hsa-miR-664b-3p, hsa-miR-665, hsa-miR-670-3p, hsa-miR-6721-5p, hsa-miR-6722-3p, hsa-miR-6726-5p, hsa-miR-6727-3p, hsa-miR-6728-3p, hsa-miR-6728-5p, hsa-miR-6729-5p, hsa-miR-6734-3p, hsa-miR-6734-5p, hsa-miR-6737-5p,
hsa-miR-6738-3p, hsa-miR-6738-5p, hsa-miR-6739-3p, hsa-miR-6740-3p, hsa-miR-6742-3p, hsa-miR-6743-5p, hsa-miR-6746-5p, hsa-miR-6747-3p, hsa-miR-6747-5p, hsa-miR-6752-3p, hsa-miR-6754-5p, hsa-miR-6755-5p, hsa-miR-6756-3p, hsa-miR-6758-3p, hsa-miR-676-5p, hsa-miR-6760-3p, hsa-miR-6763-3p, hsa-miR-6763-5p, hsa-miR-6764-3p, hsa-miR-6765-3p, hsa-miR-6765-5p, hsa-miR-6769a-3p, hsa-miR-6769b-3p, hsa-miR-6771-5p, hsa-miR-6772-5p,
hsa-miR-6777-3p, hsa-miR-6777-5p, hsa-miR-6778-5p, hsa-miR-6779-3p, hsa-miR-6779-5p, hsa-miR-6780a-5p, hsa-miR-6780b-3p, hsa-miR-6783-3p, hsa-miR-6785-5p, hsa-miR-6786-3p, hsa-miR-6787-5p, hsa-miR-6788-5p, hsa-miR-6791-3p, hsa-miR-6791-5p, hsa-miR-6792-5p, hsa-miR-6794-5p, hsa-miR-6795-5p, hsa-miR-6797-3p, hsa-miR-6797-5p, hsa-miR-6798-5p, hsa-miR-6799-5p, hsa-miR-6800-5p, hsa-miR-6804-5p, hsa-miR-6807-5p, hsa-miR-6808-5p,
hsa-miR-6809-3p, hsa-miR-6810-5p, hsa-miR-6811-3p, hsa-miR-6812-5p, hsa-miR-6814-5p, hsa-miR-6816-5p, hsa-miR-6817-3p, hsa-miR-6817-5p, hsa-miR-6818-3p, hsa-miR-6818-5p, hsa-miR-6819-5p, hsa-miR-6824-3p, hsa-miR-6825-5p, hsa-miR-6826-3p, hsa-miR-6827-3p, hsa-miR-6829-3p, hsa-miR-6831-5p, hsa-miR-6832-3p, hsa-miR-6833-3p, hsa-miR-6834-5p, hsa-miR-6835-3p, hsa-miR-6838-3p, hsa-miR-6840-3p, hsa-miR-6841-3p, hsa-miR-6844,
hsa-miR-6845-3p, hsa-miR-6846-3p, hsa-miR-6846-5p, hsa-miR-6847-3p, hsa-miR-6848-5p, hsa-miR-6851-3p, hsa-miR-6851-5p, hsa-miR-6852-3p, hsa-miR-6852-5p, hsa-miR-6857-5p, hsa-miR-6858-5p, hsa-miR-6861-5p, hsa-miR-6862-5p, hsa-miR-6864-3p, hsa-miR-6866-3p, hsa-miR-6867-3p, hsa-miR-6867-5p, hsa-miR-6868-3p, hsa-miR-6868-5p, hsa-miR-6870-5p, hsa-miR-6871-3p, hsa-miR-6873-3p, hsa-miR-6873-5p, hsa-miR-6874-5p, hsa-miR-6875-3p,
hsa-miR-6875-5p, hsa-miR-6880-3p, hsa-miR-6880-5p, hsa-miR-6882-5p, hsa-miR-6883-5p, hsa-miR-6884-5p, hsa-miR-6885-3p, hsa-miR-6886-3p, hsa-miR-6887-5p, hsa-miR-6888-3p, hsa-miR-6889-5p, hsa-miR-6890-3p, hsa-miR-6890-5p, hsa-miR-6891-3p, hsa-miR-6893-5p, hsa-miR-6895-3p, hsa-miR-7-1-3p, hsa-miR-7-5p, hsa-miR-7106-5p, hsa-miR-7110-3p, hsa-miR-7111-3p, hsa-miR-7111-5p, hsa-miR-7112-3p, hsa-miR-7113-3p, hsa-miR-7150,
hsa-miR-7151-3p, hsa-miR-7154-5p, hsa-miR-7156-5p, hsa-miR-7157-5p, hsa-miR-7158-3p, hsa-miR-7160-5p, hsa-miR-7161-5p, hsa-miR-718, hsa-miR-744-5p, hsa-miR-759, hsa-miR-762, hsa-miR-765, hsa-miR-767-5p, hsa-miR-7705, hsa-miR-7843-3p, hsa-miR-7846-3p, hsa-miR-7847-3p, hsa-miR-7849-3p, hsa-miR-7850-5p, hsa-miR-7851-3p, hsa-miR-7854-3p, hsa-miR-7856-5p, hsa-miR-7977, hsa-miR-8054, hsa-miR-8055,
hsa-miR-8060, hsa-miR-8061, hsa-miR-8063, hsa-miR-8066, hsa-miR-8070, hsa-miR-8072, hsa-miR-8073, hsa-miR-8087, hsa-miR-8485, hsa-miR-875-3p, hsa-miR-876-5p, hsa-miR-877-3p, hsa-miR-885-3p, hsa-miR-887-5p, hsa-miR-888-3p, hsa-miR-890, hsa-miR-891b, hsa-miR-9-3p, hsa-miR-9-5p, hsa-miR-920, hsa-miR-922, hsa-miR-92a-3p, hsa-miR-92b-3p, hsa-miR-92b-5p, hsa-miR-93-5p,
hsa-miR-935, hsa-miR-939-3p, hsa-miR-939-5p, hsa-miR-940, hsa-miR-942-5p, hsa-miR-943, hsa-miR-944, hsa-miR-9500, hsa-miR-96-5p, hsa-miR-98-3p, hsa-miR-98-5p
